Organism: Mus musculus
Source: MSigDB 2026.2.Mm, Mammalian Phenotype Ontology

Members (16):
- Wipf1 (WAS/WASL interacting protein family, member 1)
- Rela (Rela proto-oncogene, NFKB subunit)
- Tgfb1 (transforming growth factor, beta 1)
- Bsg (basigin)
- Ace2 (angiotensin converting enzyme 2)
- Ptpn6 (protein tyrosine phosphatase, non-receptor type 6)
- Dpp4 (dipeptidylpeptidase 4)
- Sirt1 (sirtuin 1)
- Nfkbiz (nuclear factor of kappa light polypeptide gene enhancer in B cells inhibitor, zeta)
- Fasl (Fas ligand)
- Spta1 (spectrin alpha, erythrocytic 1)
- Fen1 (flap structure specific endonuclease 1)
- Chd2 (chromodomain helicase DNA binding protein 2)
- Prkdc (protein kinase, DNA activated, catalytic polypeptide)
- Scara5 (scavenger receptor class A, member 5)
- Col1a1 (collagen, type I, alpha 1)

Gene list: MP_INTERSTITIAL_PNEUMONIA
any of a group of inflammatory and fibrotic disorders of the lower respiratory tract, primarily affecting the supporting framework of the lung, including the alveolar wall, but may also involve the small airways and blood vessels of the lung parenchyma
Exact source: MP:0001862
